autosomal recessive nonsyndromic deafness 77
Rattus norvegicus, Alliance of Genome Resources disease annotations

An autosomal recessive nonsyndromic deafness that is characterized by postlingual onset with moderate to profound, progressive hearing loss and has material basis in mutation in the LOXHD1 gene on chromosome 18q21.

Identifier: DOID:0110525
Synonyms: autosomal recessive deafness 77; autosomal recessive deafness type 77; AUTOSOMAL RECESSIVE NONSYNDROMIC HEARING LOSS 77; DFNB77
Parent terms: is a autosomal recessive nonsyndromic deafness
Evidence codes: IEA electronic annotation

Associated genes (1):
- Loxhd1 (lipoxygenase homology PLAT domains 1): implicated via orthology, IEA based on LOXHD1 (Hsa)
